Organism: Mus musculus
Source: MSigDB 2026.2.Mm, Mammalian Phenotype Ontology

Members (123):
- Adgrd1 (adhesion G protein-coupled receptor D1)
- Aire (autoimmune regulator)
- Apcs (amyloid P component, serum)
- Apoe (apolipoprotein E)
- Ash1l (ASH1 like histone lysine methyltransferase)
- Atxn3 (ataxin 3)
- Bcl2l11 (BCL2 like 11)
- Bhlhe40 (basic helix-loop-helix family, member e40)
- Blnk (B cell linker)
- Btn2a2 (butyrophilin, subfamily 2, member A2)
- C1qa (complement component 1, q subcomponent, alpha polypeptide)
- C1qtnf6 (C1q and tumor necrosis factor related protein 6)
- C4b (complement C4B)
- C9orf72 (C9orf72, member of C9orf72-SMCR8 complex)
- Cd1d1 (CD1d1 antigen)
- Cd22 (CD22 antigen)
- Cd276 (CD276 antigen)
- Cd72 (CD72 antigen)
- Cd79a (CD79A antigen (immunoglobulin-associated alpha))
- Cd86 (CD86 antigen)
- Cdkn1a (cyclin dependent kinase inhibitor 1A)
- Clec4a2 (C-type lectin domain family 4, member a2)
- Cog6 (component of oligomeric golgi complex 6)
- Col17a1 (collagen, type XVII, alpha 1)
- Cr2 (complement receptor 2)
- Cxcr2 (C-X-C motif chemokine receptor 2)
- Cyp19a1 (cytochrome P450, family 19, subfamily a, polypeptide 1)
- Dcbld2 (discoidin, CUB and LCCL domain containing 2)
- Dclk1 (doublecortin-like kinase 1)
- Def6 (differentially expressed in FDCP 6)
- Dffb (DNA fragmentation factor, beta subunit)
- Dnase1 (deoxyribonuclease I)
- Dtx1 (deltex 1, E3 ubiquitin ligase)
- E2f2 (E2F transcription factor 2)
- Esr1 (estrogen receptor 1 (alpha))
- Fam210b
- Fas (Fas cell surface death receptor)
- Fasl (Fas ligand)
- Fbn1 (fibrillin 1)
- Fcgr2b (Fc receptor, IgG, low affinity IIb)
- Fcmr (Fc fragment of IgM receptor)
- Fcrlb (Fc receptor-like B)
- Fen1 (flap structure specific endonuclease 1)
- Fgl1 (fibrinogen-like protein 1)
- Foxp3 (forkhead box P3)
- Gadd45a (growth arrest and DNA-damage-inducible 45 alpha)
- Gcc2 (GRIP and coiled-coil domain containing 2)
- Gpr132 (G protein-coupled receptor 132)
- Gpx7 (glutathione peroxidase 7)
- Grk6 (G protein-coupled receptor kinase 6)
- H2-Ab1 (histocompatibility 2, class II antigen A, beta 1)
- Havcr1 (hepatitis A virus cellular receptor 1)
- Id3 (inhibitor of DNA binding 3)
- Ifih1 (interferon induced with helicase C domain 1)
- Ighg1 (immunoglobulin heavy constant gamma 1 (G1m marker))
- Ighm (immunoglobulin heavy constant mu)
- Ikzf3 (IKAROS family zinc finger 3)
- Il10ra (interleukin 10 receptor, alpha)
- Il12rb2 (interleukin 12 receptor, beta 2)
- Il2rb (interleukin 2 receptor, beta chain)
- Il6st (interleukin 6 signal transducer)
- Ins2 (insulin II)
- Irak3 (interleukin-1 receptor-associated kinase 3)
- Jak1 (Janus kinase 1)
- Lat (linker for activation of T cells)
- Lat2 (linker for activation of T cells family, member 2)
- Lbr (lamin B receptor)
- Lig4 (ligase IV, DNA, ATP-dependent)
- Lyn (Lyn proto-oncogene, Src family tyrosine kinase)
- Mfge8 (milk fat globule EGF and factor V/VIII domain containing)
- Mir146 (microRNA 146)
- Mir210 (microRNA 210)
- Mta2 (metastasis-associated gene family, member 2)
- Ncf2 (neutrophil cytosolic factor 2)
- Nfe2l2 (nuclear factor, erythroid derived 2, like 2)
- Nfkbia (nuclear factor of kappa light polypeptide gene enhancer in B cells inhibitor, alpha)
- Nlrp3 (NLR family, pyrin domain containing 3)
- Pdcd1 (programmed cell death 1)
- Pgap3 (post-GPI attachment to proteins 3)
- Pik3c2a (phosphatidylinositol-4-phosphate 3-kinase catalytic subunit type 2 alpha)
- Pik3cd (phosphatidylinositol-4,5-bisphosphate 3-kinase catalytic subunit delta)
- Pkn1 (protein kinase N1)
- Plcl2 (phospholipase C-like 2)
- Pld4 (phospholipase D family member 4)
- Polb (polymerase (DNA directed), beta)
- Prkcd (protein kinase C, delta)
- Pstpip2 (proline-serine-threonine phosphatase-interacting protein 2)
- Ptpn22 (protein tyrosine phosphatase, non-receptor type 22 (lymphoid))
- Ptpn6 (protein tyrosine phosphatase, non-receptor type 6)
- Ptprc (protein tyrosine phosphatase receptor type C)
- Rasgrp1 (RAS guanyl releasing protein 1)
- Rassf5 (Ras association (RalGDS/AF-6) domain family member 5)
- Rc3h1 (RING CCCH (C3H) domains 1)
- Rnf128 (ring finger protein 128)
- Ro60 (Ro60, Y RNA binding protein)
- Scara5 (scavenger receptor class A, member 5)
- Scarf1 (scavenger receptor class F, member 1)
- Sirt1 (sirtuin 1)
- Spink14 (serine peptidase inhibitor, Kazal type 14)
- Swap70 (SWA-70 protein)
- Syk (spleen tyrosine kinase)
- Syt7 (synaptotagmin VII)
- Tank (TRAF family member-associated Nf-kappa B activator)
- Tbc1d10c (TBC1 domain family, member 10c)
- Thbs1 (thrombospondin 1)
- Timd4 (T cell immunoglobulin and mucin domain containing 4)
- Tlr7 (toll-like receptor 7)
- Tlr8 (toll-like receptor 8)
- Tnfrsf13b (tumor necrosis factor receptor superfamily, member 13b)
- Tnip1 (TNFAIP3 interacting protein 1)
- Tpp2 (tripeptidyl peptidase II)
- Traf3ip2 (TRAF3 interacting protein 2)
- Trem1 (triggering receptor expressed on myeloid cells 1)
- Trex1 (three prime repair exonuclease 1)
- Trim21 (tripartite motif-containing 21)
- Tusc2 (tumor suppressor 2, mitochondrial calcium regulator)
- Tyrobp (TYRO protein tyrosine kinase binding protein)
- Unc93b1 (unc-93 homolog B1, TLR signaling regulator)
- Was (Wiskott-Aldrich syndrome)
- Wipf1 (WAS/WASL interacting protein family, member 1)
- Xkrx (XK related, X-linked)
- Zap70 (zeta-chain (TCR) associated protein kinase)
- Zc3h12a (zinc finger CCCH type containing 12A)

Gene list: MP_INCREASED_AUTOANTIBODY_LEVEL
elevated level of antibodies to self-antigens present in the sera; often indicative of autoimmune disease
Exact source: MP:0003725
